Organism: Homo sapiens
Source: ChEA3 tissue library, lymphatic
Content: genes co-expressed with the factor in samples of this tissue

Co-expressed genes (300):
ACCSL, OR2AT4, GRM5, OR10H1, MROH2B, PSG11, LRP1B, ATP12A, MRGPRX1, PKD1L1, CTAGE6, NBPF22P, TCHHL1, ADGRG4, PADI3, GOLGA6C, FSCB, DSG4, NBPF6, OR52K2, NPSR1, SCN10A, DSPP, PRR21, SORCS3,
GOLGA6B, SPATA16, KRT39, ABCC12, MUC17, OR2M7, OR10G7, OR6Q1, FRMPD2B, OR2M4, CWH43, SLC6A18, KRTAP20-1, GABRB1, OR4M1, SPATA31F2P, FSHR, OR10H2, KIR3DP1, OR52K1, OR10G8, RPTN, AMY2A, WDR87, POTEB3,
OR10H3, BPIFB6, OR51D1, ALDH7A1P1, AXDND1, KRTAP6-3, DYTN, ATP13A5, OR2M3, OR52M1, CT47A12, MUC2, NLRP13, GLDCP1, CFAP65, POTEH, DEFB103B, LPA, OR5L1, MC3R, OR1S2, MDGA2, OR5M10, SLC22A24, MUC12,
SPATA31A1, ZP2, SUN5, OR5M1, PRAMEF19, PRAMEF22, MTNR1A, OR4Q3, KRT40, OR51A7, ZAN, DRD2, TAS1R2, OR2AG1, GPR149, HYDIN, OR4F15, OR10G9, SPATA31D1, TMEM132D, OR9Q2, SLC22A8, RP11-652G5.1, CYP2A13, OR2T6,
MYH6, REXO1L6P, CT476828.11, CT476828.22, KIR2DP1, OR51T1, OR51I2, CSHL1, SPATA31D3, GABRR1, POTED, GOLGA6A, OR1S1, NXPE4, ZP4, RP11-578F21.4, SPAG11A, OR51L1, DSCAM, OTOGL, OR4F17, PRSS41, MROH5, RP11-973N13.2, SPATA31C2,
SATL1, GOLGA6D, TRPC7, OR52D1, CIB4, HTR3D, DEFB105B, GPRC6A, MYH13, OR51F2, DEFB104B, OR11H12, TECTA, PSG8, TACR3, BPIFC, OR4K17, PSG7, CLCNKB, UMOD, OR4C9P, POTEG, OPN4, KCNK18, LGALS13,
MBD3L3, OR2F2, TGM7, OR4F4, OR5AR1, PPBPP1, TAF1L, OR52I2, GUSBP12, DNAI1, OR2G2, ADCY8, OR2V2, RP11-261B23.1, OR4K2, FSTL5, CRISP1, GPR50, OR1A1, SPATA31F1, NXF2B, SPAM1, OR4S1, SPATA31D5P, OR5T1,
OR10H4, OR4X2, OR2F1, FLG2, OR4A16, OR10J3, SLC6A19, DEFB106B, DEFB107B, CPNE9, BPIFB3, LYZL2, OR4C3, OR2M1P, DNAH9, GLP2R, KRT24, CATSPERD, DNAH2, FAM149B1P1, RHO, OR4C10P, VWA3A, KRTAP20-2, OR4D5,
COL6A5, TRIM77, CLCN1, OR5K3, PRAMEF28P, OR2L3, AC068042.1, PRR20C, SLC17A6, OR10J1, KIR3DL1, TRIM42, SLC22A14, OR1N2, SPATA19, ATP4A, CH17-223I5.7, KRT76, OR7C2, OR6K6, TBC1D21, XAGE1B, OR10H5, OR2T7, OR2G3,
GAGE2E, NXF5, OR5T3, OR52L1, OR10G4, INTS6P1, SPATA31A6, MARCO, MORC1, ZSWIM5P3, GOLGA6L6, OR1I1, KLHL38, ANO3, ELSPBP1, SPPL2C, GRID2, PRR20A, PRR20B, PRR20D, PRR20E, OR2A14, DOCK11P1, OR2A12, TGM6,
C1orf94, OR5T2, TUBA3GP, OR8I2, GCM2, CTD-2200P10.1, OR5H1, MYO1A, SPHKAP, OR5AS1, OR6V1, OR8U1, TECTB, KIR2DL1, ASIC2, KRT33A, ASB15, KRT3, OR2M2, OR3A4P, OR51A4, OR14C36, ASIC5, NELL1, PRAMEF12,
OR4F8P, SPATA31A3, FCGR3A, KIR2DL5B, UBTFL2, PKHD1, HYDIN2, ZNF804B, OR51S1, OR2T32P, RP11-536C10.26, CYP4Z2P, OR1E1, TRIM48, SLC5A7, OR5A1, OR4C46, TSPY2, CCDC60, CATSPER4, DEFB103A, TSPY10, RXFP2, DNAH12, OR2T5

Transcription factor: PAX3 (paired box 3)
